5'-3' DNA exonuclease activity
Candida dubliniensis CD36, Gene Ontology annotations

Catalysis of the sequential cleavage of mononucleotides from a free 5' terminus of a DNA molecule.

Identifier: GO:0035312
Synonyms: 5'-3' exodeoxyribonuclease activity
Parent terms: is a 5'-3' exonuclease activity; is a DNA exonuclease activity, producing 5'-phosphomonoesters
Child terms with annotated genes: single-stranded DNA 5'-3' DNA exonuclease activity (1); double-stranded DNA 5'-3' DNA exonuclease activity (1)
Aspect: molecular function
Evidence codes: IEA electronic annotation

Genes annotated directly (2):
- CD36_29920 (multifunctional nuclease): enables, IEA
- EXO1 (Rad2 family nuclease): enables, IEA
